anatomic
Homo sapiens, Harmonizome dataset GeneRIF Biological Term Annotations

Set type: biological term
Association: gene-biological term associations from literature-supported statements describing functions of genes
Measurement: association by literature curation

Genes (17):
H3-3A, RSF1, HMGA2, TP53, HOXB5, APOE, NPPB, HOXB8, TLR4, EXT2, MYH16, SPN, VEGFA, VHL, DTNBP1, S100A4, EXT1
